Organism: Mus musculus
Source: CellMarker 2.0
Tissue: Liver
Condition: normal

Marker genes (10):
- Ccr2 (C-C motif chemokine receptor 2): experiment (PMID 33510172)
- Cd86 (CD86 antigen): experiment (PMID 34565478)
- H2-DMb1 (histocompatibility 2, class II, locus Mb1): experiment (PMID 33510172)
- Tlr4 (toll-like receptor 4): experiment (PMID 33510172)
- Tnf (tumor necrosis factor): reported as Tnfa; experiment (PMID 33510172)
- Cd80 (CD80 antigen): experiment (PMID 34565478)
- Cd68 (CD68 antigen): experiment (PMID 34930304)
- H2-IA: experiment (PMID 33510172)
- Nos2 (nitric oxide synthase 2, inducible): experiment (PMID 33771984)
- H2-DMb2 (histocompatibility 2, class II, locus Mb2): experiment (PMID 33510172)

Cell type: M1 macrophage, Liver
Cell Ontology: CL:0000863
Papers: CD4 derived double negative T cells prevent the development and progression of nonalcoholic steatohepatitis. Nature communications 2021 (PMID 33510172) | Ceramides and sphingosine-1-phosphate mediate the distinct effects of M1/M2-macrophage infusion on liver recovery after hepatectomy. Cell death & disease 2021 (PMID 33771984) | Synthesized HMGB1 peptide attenuates liver inflammation and suppresses fibrosis in mice. Inflammation and regeneration 2021 (PMID 34565478) | 3D hESC exosomes enriched with miR-6766-3p ameliorates liver fibrosis by attenuating activated stellate cells through targeting the TGFβRII-SMADS pathway. Journal of nanobiotechnology 2021 (PMID 34930304)
